Organism: Homo sapiens
Source: Harmonizome dataset Pathway Commons Protein-Protein Interactions
Set type: interacting protein
Association: protein-protein associations from low-throughput or high-throughput protein-protein interaction data
Measurement: association by data aggregation

Genes (98):
PML MSH6 MND1 DNAJA3 BRCC3 CASP7 POLR2D FSBP TIMM13 RAD51AP2 LMNA POLR2C POLR2B SP1 POLN PDS5B BRIP1 MORF4L1 EIF2D UBC NABP2 UHRF2 SUMO1 XPO1 VIM
HNRNPA2B1 BLM SUMO2 H2AX SWSAP1 MSH4 RAD51B CASP3 ACTB ERCC2 PSMC3IP ATM TEX15 RAD51D UIMC1 CHEK1 AICDA BRCA1 BCCIP HNF4A ZDHHC17 CSNK2A1 MCPH1 RPA2 ATRX
FANCD2 NXF1 IRS1 SFR1 RBBP8 BABAM2 RPA1 PFN1 XRCC3 MLF1 EVL XRCC2 POLR2I CAB39 MDC1 NEDD8 POLR2E POLR2A UBE2I BARD1 ABL1 ABRAXAS1 HMG20B POLR2G DMC1
PLK1 PALB2 HNRNPC RECQL5 RAD52 HID1 RAD51AP1 RPA3 UGDH WRN RAD51C TERF2IP MSH2 RAD54L SWI5 PCNA BRCA2 FBH1 TP53 E2F1 RAD18 RECQL4 CHD3

Set: RAD51
RAD51 recombinase. The protein encoded by this gene is a member of the RAD51 protein family. RAD51 family members are highly similar to bacterial RecA and Saccharomyces cerevisiae Rad51, and are known to be involved in the homologous recombination and repair of DNA. This protein can interact with the ssDNA-binding protein RPA and RAD52, and it is thought to play roles in homologous pairing and strand transfer of DNA. This protein is also found to interact with BRCA1 and BRCA2, which may be important for the cellular response to DNA damage. BRCA2 is shown to regulate both the intracellular localization and DNA-binding ability of this protein. Loss of these controls following BRCA2 inactivation may be a key event leading to genomic instability and tumorigenesis. Multiple transcript variants encoding different isoforms have been found for this gene. [provided by RefSeq, Aug 2009] (NCBI Entrez Gene Database, 5888)
Link: http://www.ncbi.nlm.nih.gov/gene/5888
